# CAPNS1

Organism: Homo sapiens
Source: miEAA, NPInter mature

microRNAs (75):
hsa-miR-100-5p hsa-miR-101-3p hsa-miR-1200 hsa-miR-1207-3p hsa-miR-124-3p hsa-miR-125a-3p hsa-miR-125b-2-3p hsa-miR-125b-5p hsa-miR-1268a hsa-miR-1271-5p hsa-miR-1278 hsa-miR-1291 hsa-miR-1298-5p hsa-miR-143-3p hsa-miR-15b-5p hsa-miR-16-1-3p hsa-miR-183-3p hsa-miR-193b-3p hsa-miR-195-3p hsa-miR-199b-5p hsa-miR-214-5p hsa-miR-223-3p hsa-miR-27a-3p hsa-miR-27b-3p hsa-miR-2861
hsa-miR-302a-3p hsa-miR-302b-3p hsa-miR-302c-3p hsa-miR-302d-3p hsa-miR-302e hsa-miR-3138 hsa-miR-3154 hsa-miR-3192-5p hsa-miR-3198 hsa-miR-3199 hsa-miR-320e hsa-miR-330-3p hsa-miR-371a-3p hsa-miR-372-3p hsa-miR-373-3p hsa-miR-378a-3p hsa-miR-378c hsa-miR-382-5p hsa-miR-424-5p hsa-miR-425-5p hsa-miR-4253 hsa-miR-4298 hsa-miR-4308 hsa-miR-4309 hsa-miR-4319
hsa-miR-452-3p hsa-miR-4676-3p hsa-miR-4770 hsa-miR-497-3p hsa-miR-503-3p hsa-miR-506-3p hsa-miR-513b-5p hsa-miR-520a-3p hsa-miR-520b-3p hsa-miR-520c-3p hsa-miR-520d-3p hsa-miR-520e-3p hsa-miR-520g-3p hsa-miR-520h hsa-miR-542-3p hsa-miR-564 hsa-miR-6088 hsa-miR-625-3p hsa-miR-645 hsa-miR-650 hsa-miR-670-5p hsa-miR-744-3p hsa-miR-769-3p hsa-miR-892c-3p hsa-miR-96-3p
